Gene list: Hypodermis
Species: Homo sapiens
Database: Enrichr library Jensen TISSUES
Set type: genes or proteins expressed in a tissue or cell type
Resource: http://tissues.jensenlab.org/

Genes (10):
BCL7C, CCNJ, CD163L1, COQ8A, COQ8B, FAR1, GATB, KANSL2, LEMD2, RIOK1
